sodium:inorganic phosphate symporter activity (GO:0015319)
Mus musculus, miEAA, GO Annotations indirect mature

microRNAs (5):
- mmu-miR-1199-5p
- mmu-miR-1306-5p
- mmu-miR-17-5p
- mmu-miR-19b-3p
- mmu-miR-301b-3p
